Set: Osteogenesis imperfecta ORPHA:666
Species: Homo sapiens
Database: Enrichr library Orphanet Augmented 2021
Set type: genes associated with a disease
Resource: http://www.orphadata.org/

Genes (103):
ADAM9, AJUBA, ALDH18A1, ARCN1, ARF4, ARL1, BPNT2, CALU, CANX, CCDC47, CCN1, CCND1, CD276, CLDN12, CLTC, CNIH1, COPB2, DAG1, DDX1, DPY19L4, DSTN, ERRFI1, EXT2, FAF2, FKBP10,
FKBP9, GARS1, GCSH, GFPT1, GGH, GLO1, GNG12, GNPNAT1, GPX8, HDLBP, HIBADH, HSP90B1, IARS1, IARS2, ICMT, IPO7, KAZALD1, KCTD3, KDELR2, KDELR3, LAMB1, LAMC1, LMAN1, LRP11, LRRC42,
LRRC59, MBTPS2, MORF4L2, MTCH2, MTFR1, MYO1B, NR2F2, PAIP1, PCGF2, PCYOX1, PDIA3, PDIA4, PDIA6, PGM3, PLS3, POFUT1, POGLUT2, PPIC, PRDX4, PRRC1, PSMB5, PYCR1, RAB23, RAI14, RCN1,
RHBDF1, RND3, RPN2, SEC61A1, SLC39A14, SNX7, SSR3, STAU1, STC2, STEAP1, STT3A, SURF4, TCTN3, TEAD1, TEAD4, TENT5A, TFG, THAP10, TLCD3A, TMED10, TMED2, TSLIG3A, TULP3, TWF1, TWSG1,
UAP1, UGDH, ZDHHC9
